GO term: indole-3-acetaldehyde reductase (NADH) activity
Species: Candida dubliniensis CD36
Database: Gene Ontology annotations
Description: Catalysis of the reaction: indole-3-ethanol + NAD+ = (indol-3-yl)acetaldehyde + H+ + NADH.
Identifier: GO:0047018
Parent terms: is a alcohol dehydrogenase (NAD+) activity
Aspect: molecular function
Evidence codes: IEA electronic annotation

Genes annotated directly (1):
- CPR-C2 (aldo-keto reductase superfamily protein): enables, IEA
